Absent CD8-positive, Alpha-Beta T Cells MP:0000727
Mus musculus, Enrichr library MGI Mammalian Phenotype Level 4 2024

Set type: genes associated with a phenotype
Resource: http://www.informatics.jax.org/

Genes (9):
- B2m (beta-2 microglobulin)
- Cd3e (CD3 antigen, epsilon polypeptide)
- Cd8a (CD8 subunit alpha)
- Itpkb (inositol 1,4,5-trisphosphate 3-kinase B)
- Lat (linker for activation of T cells)
- Lig4 (ligase IV, DNA, ATP-dependent)
- Tap1 (transporter 1, ATP-binding cassette, sub-family B (MDR/TAP))
- Tap2 (transporter 2, ATP-binding cassette, sub-family B (MDR/TAP))
- Zap70 (zeta-chain (TCR) associated protein kinase)
